# endocardial cushion morphogenesis

Organism: Danio rerio
Source: Gene Ontology annotations
Aspect: biological process
Evidence codes: IMP mutant phenotype

The process in which the anatomical structure of the endocardial cushion is generated and organized. The endocardial cushion is a specialized region of mesenchymal cells that will give rise to the heart septa and valves.

Genes annotated directly (2):
- apc (APC regulator of WNT signaling pathway): involved in, IMP (part of heart valve development) PMID:14534590
- vcana (versican a): acts upstream of or within, IMP PMID:22227723

Further genes annotated to more specific terms (2):
- mmd (monocyte to macrophage differentiation-associated)
- prkd2 (protein kinase D2)

Identifier: GO:0003203
Parent terms: is a mesenchyme morphogenesis; part of heart morphogenesis; part of endocardial cushion development
Child terms with annotated genes: endocardial cushion formation (2)
